microRNA set: Gonad
Species: Homo sapiens
Database: miEAA, TransmiR Tissues precursor

microRNAs (919):
hsa-mir-1271, hsa-mir-6740, hsa-mir-6793, hsa-mir-8064, hsa-mir-1909, hsa-mir-548d-1, hsa-mir-202, hsa-mir-8067, hsa-mir-3175, hsa-mir-11401, hsa-mir-6752, hsa-mir-1908, hsa-mir-522, hsa-mir-18a, hsa-mir-10a, hsa-mir-30e, hsa-mir-6798, hsa-mir-4731, hsa-mir-6744, hsa-mir-4640, hsa-mir-5571, hsa-let-7f-1, hsa-mir-4804, hsa-mir-7155, hsa-mir-6716,
hsa-mir-6715b, hsa-mir-10398, hsa-mir-6504, hsa-mir-10399, hsa-mir-6759, hsa-mir-6756, hsa-mir-146b, hsa-mir-3133, hsa-mir-612, hsa-mir-1290, hsa-mir-7153, hsa-mir-3666, hsa-mir-3913-1, hsa-mir-4638, hsa-mir-326, hsa-mir-604, hsa-mir-10523, hsa-mir-6860, hsa-mir-6876, hsa-mir-521-1, hsa-mir-9902-1, hsa-mir-6072, hsa-mir-6809, hsa-mir-4474, hsa-mir-4714,
hsa-mir-4633, hsa-mir-6770-2, hsa-mir-378j, hsa-mir-139, hsa-mir-6790, hsa-mir-6514, hsa-mir-449b, hsa-mir-6511a-1, hsa-mir-135b, hsa-mir-5003, hsa-mir-4477b, hsa-mir-5047, hsa-mir-4674, hsa-mir-1302-3, hsa-mir-7854, hsa-mir-6133, hsa-mir-3941, hsa-mir-1245b, hsa-mir-4740, hsa-mir-940, hsa-mir-383, hsa-mir-3183, hsa-mir-635, hsa-mir-1206, hsa-mir-3665,
hsa-mir-4293, hsa-mir-562, hsa-mir-3200, hsa-mir-4317, hsa-mir-6079, hsa-mir-1228, hsa-mir-4489, hsa-mir-567, hsa-mir-3609, hsa-mir-7844, hsa-mir-6758, hsa-mir-3128, hsa-mir-8055, hsa-mir-4654, hsa-mir-653, hsa-mir-620, hsa-mir-103a-1, hsa-mir-6760, hsa-mir-553, hsa-mir-6828, hsa-mir-760, hsa-mir-2909, hsa-mir-943, hsa-mir-6862-1, hsa-mir-155,
hsa-mir-4444-1, hsa-mir-4323, hsa-mir-8072, hsa-mir-6763, hsa-mir-34a, hsa-mir-5787, hsa-mir-421, hsa-mir-20a, hsa-mir-592, hsa-mir-1-1, hsa-mir-196b, hsa-mir-6872, hsa-mir-99a, hsa-mir-6715a, hsa-mir-6813, hsa-mir-3131, hsa-mir-548aa-2, hsa-mir-6838, hsa-mir-1237, hsa-mir-769, hsa-mir-575, hsa-mir-3139, hsa-mir-4307, hsa-mir-4784, hsa-mir-718,
hsa-mir-8086, hsa-mir-548n, hsa-mir-3605, hsa-mir-7974, hsa-mir-6879, hsa-mir-1255a, hsa-mir-3194, hsa-mir-548s, hsa-mir-3196, hsa-mir-7161, hsa-mir-6822, hsa-mir-1226, hsa-mir-6796, hsa-mir-648, hsa-mir-12124, hsa-mir-4686, hsa-mir-320d-2, hsa-mir-4739, hsa-mir-1267, hsa-mir-6165, hsa-mir-12133, hsa-mir-1184-3, hsa-mir-3189, hsa-mir-4521, hsa-mir-6772,
hsa-mir-190a, hsa-mir-23a, hsa-mir-6090, hsa-mir-32, hsa-mir-4509-1, hsa-mir-6805, hsa-mir-661, hsa-mir-203a, hsa-mir-4794, hsa-mir-3657, hsa-mir-4644, hsa-mir-5697, hsa-mir-4642, hsa-mir-3202-2, hsa-mir-8070, hsa-mir-6819, hsa-mir-4671, hsa-mir-569, hsa-mir-1260b, hsa-mir-4531, hsa-mir-4636, hsa-mir-4421, hsa-mir-3675, hsa-mir-7845, hsa-mir-663a,
hsa-mir-4698, hsa-mir-4677, hsa-mir-7704, hsa-mir-4787, hsa-mir-362, hsa-mir-10526, hsa-mir-548aw, hsa-mir-147b, hsa-mir-4659a, hsa-mir-6893, hsa-mir-3170, hsa-mir-1262, hsa-mir-9-2, hsa-mir-7108, hsa-mir-6859-3, hsa-mir-3198-1, hsa-mir-4745, hsa-mir-6816, hsa-mir-664b, hsa-mir-8089, hsa-mir-125b-2, hsa-mir-1303, hsa-mir-647, hsa-mir-24-2, hsa-mir-4448,
hsa-mir-3678, hsa-mir-5090, hsa-mir-6874, hsa-mir-26a-1, hsa-mir-6745, hsa-mir-5187, hsa-mir-130a, hsa-mir-499a, hsa-mir-1231, hsa-let-7a-1, hsa-mir-9898, hsa-mir-6817, hsa-mir-3146, hsa-mir-548f-2, hsa-mir-7977, hsa-mir-3135a, hsa-mir-744, hsa-mir-378i, hsa-mir-22, hsa-mir-5004, hsa-mir-1180, hsa-mir-3165, hsa-mir-15a, hsa-mir-4653, hsa-mir-125b-1,
hsa-mir-3074, hsa-mir-5094, hsa-mir-1245a, hsa-mir-6882, hsa-mir-3960, hsa-mir-4683, hsa-mir-4520-2, hsa-mir-3180-3, hsa-mir-4666a, hsa-mir-4680, hsa-mir-6829, hsa-mir-2467, hsa-mir-3130-2, hsa-mir-5194, hsa-mir-4435-2, hsa-mir-5708, hsa-mir-1207, hsa-mir-141, hsa-mir-3652, hsa-mir-4522, hsa-mir-6815, hsa-mir-548c, hsa-mir-4316, hsa-mir-6757, hsa-mir-545,
hsa-mir-568, hsa-mir-4688, hsa-mir-6854, hsa-mir-4798, hsa-mir-3913-2, hsa-mir-577, hsa-mir-4299, hsa-mir-887, hsa-mir-101-1, hsa-mir-5692b, hsa-mir-3127, hsa-mir-3199-2, hsa-mir-3651, hsa-mir-6737, hsa-mir-138-1, hsa-mir-3064, hsa-mir-29b-2, hsa-mir-425, hsa-mir-4741, hsa-mir-3188, hsa-mir-12132, hsa-mir-3164, hsa-mir-6894, hsa-mir-6865, hsa-mir-6853,
hsa-mir-6506, hsa-mir-6749, hsa-mir-4761, hsa-mir-1277, hsa-mir-6069, hsa-mir-4441, hsa-mir-5691, hsa-mir-548e, hsa-mir-1289-1, hsa-mir-1538, hsa-mir-4512, hsa-mir-3943, hsa-mir-6729, hsa-mir-9-3, hsa-mir-9-1, hsa-mir-6499, hsa-mir-1204, hsa-mir-4710, hsa-mir-3615, hsa-mir-548z, hsa-mir-6837, hsa-mir-4706, hsa-mir-3162, hsa-mir-6775, hsa-mir-4508,
hsa-mir-199a-1, hsa-mir-576, hsa-mir-1247, hsa-mir-1912, hsa-mir-7152, hsa-mir-4486, hsa-mir-6785, hsa-mir-3179-3, hsa-mir-4701, hsa-mir-4766, hsa-mir-1843, hsa-mir-4509-2, hsa-mir-218-2, hsa-mir-5587, hsa-mir-6084, hsa-mir-4715, hsa-mir-193b, hsa-mir-4251, hsa-mir-4492, hsa-mir-7160, hsa-mir-3125, hsa-mir-548u, hsa-mir-1825, hsa-mir-2116, hsa-mir-184,
hsa-mir-510, hsa-mir-4721, hsa-mir-3972, hsa-mir-4712, hsa-mir-500b, hsa-mir-502, hsa-mir-3115, hsa-mir-548k, hsa-mir-4500, hsa-mir-762, hsa-mir-4530, hsa-mir-4267, hsa-mir-934, hsa-mir-548ay, hsa-mir-1288, hsa-mir-5687, hsa-let-7g, hsa-mir-7109, hsa-mir-4768, hsa-mir-646, hsa-mir-4266, hsa-mir-629, hsa-mir-548ah, hsa-mir-6770-3, hsa-mir-550a-1,
hsa-mir-3658, hsa-mir-5009, hsa-mir-6794, hsa-mir-8057, hsa-mir-1244-1, hsa-mir-1301, hsa-mir-6823, hsa-mir-617, hsa-mir-1914, hsa-mir-6068, hsa-mir-5189, hsa-mir-1296, hsa-mir-181d, hsa-mir-652, hsa-mir-3939, hsa-mir-935, hsa-mir-149, hsa-mir-370, hsa-let-7d, hsa-mir-6895, hsa-mir-4469, hsa-mir-34b, hsa-mir-3145, hsa-mir-556, hsa-mir-4324,
hsa-mir-197, hsa-mir-6842, hsa-mir-1911, hsa-mir-1322, hsa-mir-6885, hsa-mir-7110, hsa-mir-4259, hsa-mir-3138, hsa-mir-1229, hsa-mir-200a, hsa-mir-185, hsa-mir-6748, hsa-mir-4292, hsa-mir-1285-1, hsa-mir-4700, hsa-mir-3922, hsa-mir-601, hsa-mir-6880, hsa-mir-6875, hsa-mir-6750, hsa-mir-511, hsa-mir-6511b-2, hsa-mir-3130-1, hsa-mir-145, hsa-mir-3137,
hsa-mir-191, hsa-mir-4476, hsa-mir-5692c-2, hsa-mir-564, hsa-mir-2277, hsa-mir-4669, hsa-mir-5680, hsa-mir-4730, hsa-mir-6516, hsa-mir-196a-2, hsa-mir-1286, hsa-mir-6728, hsa-mir-759, hsa-mir-92b, hsa-mir-4734, hsa-mir-3177, hsa-mir-548b, hsa-mir-4652, hsa-mir-1284, hsa-mir-6832, hsa-mir-192, hsa-mir-3613, hsa-mir-374a, hsa-mir-103a-2, hsa-mir-3202-1,
hsa-mir-221, hsa-mir-941-1, hsa-mir-4504, hsa-mir-548aj-2, hsa-mir-4672, hsa-mir-92a-1, hsa-mir-4310, hsa-mir-345, hsa-mir-29c, hsa-mir-548f-1, hsa-mir-10396a, hsa-mir-6845, hsa-mir-4488, hsa-mir-1307, hsa-mir-1537, hsa-mir-10392, hsa-mir-19a, hsa-mir-1233-1, hsa-mir-8082, hsa-mir-532, hsa-mir-4802, hsa-mir-1281, hsa-mir-6732, hsa-mir-4509-3, hsa-mir-6811,
hsa-mir-4728, hsa-mir-1238, hsa-mir-4451, hsa-mir-6862-2, hsa-mir-12127, hsa-mir-449a, hsa-let-7i, hsa-mir-4478, hsa-mir-5703, hsa-mir-3197, hsa-mir-4503, hsa-mir-4460, hsa-mir-28, hsa-mir-10400, hsa-mir-153-1, hsa-mir-4515, hsa-mir-6762, hsa-mir-6890, hsa-mir-549a, hsa-mir-548aq, hsa-mir-486-2, hsa-mir-3938, hsa-mir-4646, hsa-mir-7156, hsa-mir-4418,
hsa-mir-548ak, hsa-mir-581, hsa-mir-12130, hsa-mir-101-2, hsa-mir-7855, hsa-mir-621, hsa-mir-4526, hsa-mir-4645, hsa-mir-5584, hsa-mir-5193, hsa-mir-4440, hsa-mir-6501, hsa-mir-6856, hsa-mir-5684, hsa-mir-941-5, hsa-mir-4481, hsa-mir-1243, hsa-mir-132, hsa-mir-765, hsa-mir-6789, hsa-mir-26b, hsa-mir-12122, hsa-mir-4296, hsa-mir-3610, hsa-mir-3661,
hsa-mir-6814, hsa-mir-4274, hsa-mir-4505, hsa-mir-5192, hsa-mir-1184-2, hsa-mir-342, hsa-mir-6086, hsa-mir-548ar, hsa-mir-4656, hsa-mir-1252, hsa-mir-4442, hsa-mir-4295, hsa-mir-6892, hsa-mir-3692, hsa-mir-873, hsa-mir-7852, hsa-mir-222, hsa-mir-5188, hsa-mir-9718, hsa-mir-181c, hsa-mir-4736, hsa-mir-4260, hsa-mir-3124, hsa-mir-4749, hsa-mir-4485,
hsa-mir-6726, hsa-mir-4785, hsa-mir-5579, hsa-mir-4480, hsa-mir-6787, hsa-mir-4520-1, hsa-mir-1233-2, hsa-mir-4793, hsa-mir-938, hsa-mir-590, hsa-mir-6868, hsa-mir-200c, hsa-mir-559, hsa-mir-602, hsa-mir-6513, hsa-mir-4513, hsa-mir-6511a-2, hsa-mir-4748, hsa-mir-3677, hsa-mir-7151, hsa-mir-148b, hsa-mir-6844, hsa-mir-3116-1, hsa-mir-6773, hsa-mir-1910,
hsa-mir-133a-2, hsa-mir-4424, hsa-mir-4801, hsa-mir-6730, hsa-mir-6780b, hsa-mir-3185, hsa-mir-3684, hsa-mir-607, hsa-mir-4519, hsa-mir-3614, hsa-mir-4257, hsa-mir-4470, hsa-mir-5092, hsa-mir-6870, hsa-mir-4729, hsa-mir-6821, hsa-mir-3529, hsa-mir-586, hsa-mir-6888, hsa-mir-6835, hsa-mir-31, hsa-mir-1224, hsa-mir-6877, hsa-mir-6807, hsa-mir-5585,
hsa-mir-7847, hsa-mir-140, hsa-mir-583, hsa-mir-219a-1, hsa-mir-1276, hsa-mir-378a, hsa-mir-501, hsa-mir-3620, hsa-mir-4447, hsa-mir-548am, hsa-mir-7-1, hsa-mir-4789, hsa-mir-3120, hsa-mir-561, hsa-mir-6826, hsa-mir-6738, hsa-mir-4764, hsa-mir-937, hsa-mir-941-3, hsa-mir-3176, hsa-mir-6129, hsa-mir-6818, hsa-mir-1184-1, hsa-mir-1199, hsa-mir-4722,
hsa-mir-4648, hsa-mir-4655, hsa-mir-548bb, hsa-mir-8077, hsa-mir-1976, hsa-mir-2114, hsa-mir-100, hsa-mir-10393, hsa-mir-6784, hsa-mir-6810, hsa-mir-1294, hsa-mir-1302-2, hsa-mir-6770-1, hsa-mir-939, hsa-mir-4635, hsa-mir-6767, hsa-mir-3940, hsa-mir-193a, hsa-mir-582, hsa-mir-5591, hsa-mir-3150a, hsa-mir-1178, hsa-mir-548at, hsa-mir-3065, hsa-mir-1302-9,
hsa-mir-6070, hsa-mir-12125, hsa-mir-1181, hsa-mir-4322, hsa-mir-548d-2, hsa-mir-484, hsa-mir-6820, hsa-mir-8058, hsa-mir-6080, hsa-mir-493, hsa-mir-6755, hsa-mir-6843, hsa-mir-4483, hsa-mir-129-2, hsa-mir-605, hsa-mir-203b, hsa-mir-6781, hsa-mir-548h-5, hsa-mir-6866, hsa-mir-4291, hsa-mir-6887, hsa-mir-194-2, hsa-mir-3180-5, hsa-mir-548x-2, hsa-mir-7976,
hsa-mir-6739, hsa-mir-6869, hsa-mir-1264, hsa-mir-4308, hsa-mir-4795, hsa-mir-449c, hsa-mir-4281, hsa-mir-6808, hsa-mir-218-1, hsa-mir-770, hsa-mir-6082, hsa-mir-6824, hsa-mir-630, hsa-mir-6771, hsa-mir-1278, hsa-mir-4783, hsa-mir-6871, hsa-mir-3671, hsa-mir-7515, hsa-mir-6734, hsa-mir-4681, hsa-mir-6804, hsa-mir-4467, hsa-mir-3978, hsa-mir-2682,
hsa-mir-4321, hsa-mir-6849, hsa-mir-6786, hsa-mir-128-1, hsa-mir-944, hsa-mir-5688, hsa-mir-6505, hsa-mir-1287, hsa-mir-4326, hsa-mir-4758, hsa-mir-548o-2, hsa-mir-6782, hsa-mir-4252, hsa-mir-12129, hsa-mir-3680-1, hsa-mir-200b, hsa-mir-12136, hsa-mir-489, hsa-mir-4664, hsa-mir-4433a, hsa-let-7a-2, hsa-mir-5001, hsa-mir-6867, hsa-mir-188, hsa-mir-548au,
hsa-mir-3674, hsa-mir-6779, hsa-mir-6741, hsa-mir-374b, hsa-mir-6508, hsa-mir-5088, hsa-mir-1205, hsa-mir-151a, hsa-mir-4436b-1, hsa-mir-196a-1, hsa-mir-1302-11, hsa-mir-6769b, hsa-mir-195, hsa-mir-4796, hsa-mir-6858, hsa-mir-660, hsa-mir-1253, hsa-mir-335, hsa-mir-3179-4, hsa-mir-212, hsa-mir-3121, hsa-mir-626, hsa-mir-3908, hsa-mir-4667, hsa-mir-764,
hsa-mir-4540, hsa-mir-5190, hsa-mir-3167, hsa-mir-922, hsa-mir-6512, hsa-mir-4422, hsa-mir-4535, hsa-mir-6076, hsa-mir-6124, hsa-mir-1182, hsa-mir-10522, hsa-mir-3679, hsa-mir-3179-1, hsa-mir-6509, hsa-mir-874, hsa-mir-3122, hsa-mir-6754, hsa-mir-3126, hsa-mir-11399, hsa-mir-126, hsa-mir-3714, hsa-mir-548p, hsa-mir-6852, hsa-mir-6731, hsa-mir-1306,
hsa-mir-4742, hsa-mir-17, hsa-mir-8075, hsa-let-7c, hsa-mir-7157, hsa-mir-483, hsa-mir-4684, hsa-mir-3191, hsa-mir-708, hsa-mir-129-1, hsa-mir-5689, hsa-mir-375, hsa-mir-150, hsa-mir-4639, hsa-mir-6511a-3, hsa-mir-5008, hsa-mir-1298, hsa-mir-4687, hsa-mir-30c-1, hsa-mir-6511a-4, hsa-mir-1227, hsa-mir-1200, hsa-mir-8066, hsa-mir-551a, hsa-mir-941-2,
hsa-mir-3663, hsa-mir-9900, hsa-mir-7111, hsa-mir-1469, hsa-mir-505, hsa-mir-548x, hsa-mir-614, hsa-mir-3180-4, hsa-mir-4443, hsa-mir-10525, hsa-mir-4744, hsa-mir-4790, hsa-mir-6830, hsa-mir-186, hsa-mir-19b-1, hsa-mir-497, hsa-mir-6864, hsa-mir-6780a, hsa-mir-6511b-1, hsa-mir-339, hsa-mir-4439, hsa-mir-7978, hsa-mir-3182, hsa-mir-7856, hsa-mir-4660,
hsa-mir-625, hsa-mir-4726, hsa-mir-6889, hsa-mir-6510, hsa-mir-6718, hsa-mir-16-1, hsa-mir-6783, hsa-mir-4527, hsa-mir-6827, hsa-mir-4695, hsa-mir-455, hsa-mir-623, hsa-mir-3155a, hsa-mir-1236, hsa-mir-4428, hsa-mir-585, hsa-mir-4771-1, hsa-mir-1302-7, hsa-mir-27a, hsa-mir-12135, hsa-mir-3691, hsa-mir-3134, hsa-mir-3180-2, hsa-mir-4709, hsa-mir-4692,
hsa-mir-3161, hsa-mir-548ao, hsa-mir-6125, hsa-mir-4724, hsa-mir-548ac, hsa-mir-3153, hsa-mir-3199-1, hsa-mir-6884, hsa-mir-1302-5, hsa-mir-5010, hsa-mir-877, hsa-mir-615, hsa-mir-548j, hsa-mir-548t, hsa-mir-9986, hsa-mir-7843, hsa-mir-6765, hsa-mir-638, hsa-mir-4771-2, hsa-mir-616, hsa-mir-1302-10, hsa-mir-152, hsa-mir-5581, hsa-mir-941-4, hsa-mir-2861,
hsa-mir-1343, hsa-mir-6825, hsa-mir-4673, hsa-mir-1915, hsa-mir-8085, hsa-mir-4647, hsa-mir-4450, hsa-mir-330, hsa-mir-554, hsa-mir-6859-1, hsa-mir-5704, hsa-mir-137, hsa-mir-3155b, hsa-mir-4306, hsa-mir-320e, hsa-mir-9899, hsa-mir-6791, hsa-mir-942, hsa-mir-711, hsa-mir-3180-1, hsa-mir-3193, hsa-mir-7112, hsa-mir-608, hsa-mir-3618, hsa-mir-378d-2,
hsa-mir-320b-2, hsa-mir-486-1, hsa-mir-584, hsa-mir-365a, hsa-mir-3686, hsa-mir-448, hsa-mir-6769a, hsa-mir-611, hsa-mir-628, hsa-mir-600, hsa-mir-1234, hsa-mir-3648-2, hsa-mir-2355, hsa-mir-4254, hsa-mir-578, hsa-mir-3158-2, hsa-mir-3116-2, hsa-mir-548v, hsa-mir-1273c, hsa-mir-3925, hsa-mir-6500, hsa-mir-34c, hsa-mir-6878, hsa-mir-8063, hsa-mir-4525,
hsa-mir-4685, hsa-mir-5091, hsa-mir-5196, hsa-mir-500a, hsa-mir-21, hsa-mir-6855, hsa-mir-4637, hsa-mir-4434, hsa-mir-5586, hsa-mir-12114, hsa-mir-4473, hsa-mir-9902-2, hsa-mir-6797, hsa-mir-876, hsa-mir-3179-2, hsa-mir-1225, hsa-mir-4256, hsa-mir-662, hsa-mir-6848
